# peroxidase activity

Organism: Aspergillus nidulans FGSC A4
Source: Gene Ontology annotations
Aspect: molecular function
Evidence codes: IBA biological aspect of ancestor; IDA direct assay; IEA electronic annotation; IMP mutant phenotype

Catalysis of the reaction: a reduced substrate + ROOH = an oxidized substrate + ROH + H2O.

Genes annotated directly (1):
- ANIA_05028 (protein ppoC): enables, IDA PMID:19878096; IMP PMID:19878096; IEA

Genes annotated directly: enables, IEA (9):
katG ANIA_02578 ppoA ANIA_08395 ANIA_06457 stcC ANIA_02846 ANIA_06320 ANIA_07924

Genes annotated directly: enables, IBA; IEA (4):
AN5440 ANIA_03973 ANIA_10223 ccp1

Further genes annotated to more specific terms (15):
- ANIA_00629 (glutathione S-transferase)
- ANIA_03298 (putative DSBA family oxidoreductase)
- ANIA_03687 (peroxiredoxin family protein)
- ANIA_03849 (putative 2-hydroxychromene-2-carboxylate isomerase)
- ANIA_04215 (glutaredoxin)
- ANIA_04301 (thioredoxin peroxidase DOT5)
- ANIA_06024 (protein gstB)
- ANIA_06158 (MAPEG family protein)
- ANIA_06936 (2-hydroxychromene-2-carboxylate isomerase)
- ANIA_08080 (PRX5-like subfamily peroxiredoxin)
- ANIA_08553 (catalase)
- catA (catalase catA)
- catB
- fgaCat (catalase catC)
- prxA

Identifier: GO:0004601
Synonyms: peroxidase reaction
Parent terms: is a antioxidant activity; is a oxidoreductase activity, acting on peroxide as acceptor
Child terms with annotated genes: catalase activity (5); cytochrome-c peroxidase activity (1); glutathione peroxidase activity (8); fatty acid peroxidase activity (1); peroxiredoxin activity (7)
